Potato virus X: curated Gene Ontology annotations
Source: UniProt-GOA
Evidence codes: IDA direct assay

cytoplasmic viral factory (cellular component, GO:0039714)
- ORF2 (Movement and silencing protein TGBp1): located in, IDA PMID:22253256
